Signature: Lung_Miko09_63genes
Species: Homo sapiens
Database: GeneSigDB
Description: Table 2. Relative expression values of miRNAs measured by qRT-PCR
Tissue: Lung
Study organism: Human
Platform: miRNA Array
Source paper: PMID 19895320, Table21

Genes (63):
- MIR100 (microRNA 100)
- MIR103A1 (microRNA 103a-1)
- MIR105-1 (microRNA 105-1)
- MIR106A (microRNA 106a)
- MIR10A (microRNA 10a)
- MIR125A (microRNA 125a)
- MIR125B1 (microRNA 125b-1)
- MIR126 (microRNA 126)
- MIR130A (microRNA 130a)
- MIR130B (microRNA 130b)
- MIR132 (microRNA 132)
- MIR141 (microRNA 141)
- MIR148A (microRNA 148a)
- MIR150 (microRNA 150)
- MIR151A (microRNA 151a)
- MIR15A (microRNA 15a)
- MIR15B (microRNA 15b)
- MIR16-1 (microRNA 16-1)
- MIR17 (microRNA 17)
- MIR181A1 (microRNA 181a-1)
- MIR181B1 (microRNA 181b-1)
- MIR181C (microRNA 181c)
- MIR182 (microRNA 182)
- MIR183 (microRNA 183)
- MIR185 (microRNA 185)
- MIR186 (microRNA 186)
- MIR191 (microRNA 191)
- MIR194-1 (microRNA 194-1)
- MIR195 (microRNA 195)
- MIR199A1 (microRNA 199a-1)
- MIR19A (microRNA 19a)
- MIR200A (microRNA 200a)
- MIR200C (microRNA 200c)
- MIR21 (microRNA 21)
- MIR210 (microRNA 210)
- MIR214 (microRNA 214)
- MIR222 (microRNA 222)
- MIR223 (microRNA 223)
- MIR23A (microRNA 23a)
- MIR23B (microRNA 23b)
- MIR25 (microRNA 25)
- MIR26A1 (microRNA 26a-1)
- MIR26B (microRNA 26b)
- MIR27A (microRNA 27a)
- MIR27B (microRNA 27b)
- MIR29A (microRNA 29a)
- MIR301A (microRNA 301a)
- MIR30B (microRNA 30b)
- MIR30C1 (microRNA 30c-1)
- MIR30D (microRNA 30d)
- MIR320A (microRNA 320a)
- MIR324 (microRNA 324)
- MIR335 (microRNA 335)
- MIR342 (microRNA 342)
- MIR374A (microRNA 374a)
- MIR95 (microRNA 95)
- MIR96 (microRNA 96)
- MIR98 (microRNA 98)
- MIRLET7A1 (microRNA let-7a-1)
- MIRLET7B (microRNA let-7b)
- MIRLET7D (microRNA let-7d)
- MIRLET7E (microRNA let-7e)
- MIRLET7G (microRNA let-7g)
